# polysaccharide biosynthetic process (GO:0000271)

Organism: Homo sapiens
Source: miEAA, GO Annotations indirect mature

microRNAs (78):
- hsa-miR-1233-5p
- hsa-miR-1234-3p
- hsa-miR-134-3p
- hsa-miR-15a-5p
- hsa-miR-15b-5p
- hsa-miR-16-5p
- hsa-miR-186-3p
- hsa-miR-186-5p
- hsa-miR-195-5p
- hsa-miR-203a-3p
- hsa-miR-204-3p
- hsa-miR-218-5p
- hsa-miR-2278
- hsa-miR-26b-5p
- hsa-miR-3121-3p
- hsa-miR-3130-3p
- hsa-miR-3133
- hsa-miR-3153
- hsa-miR-3185
- hsa-miR-320a-3p
- hsa-miR-335-5p
- hsa-miR-34a-5p
- hsa-miR-375-3p
- hsa-miR-424-5p
- hsa-miR-4436b-3p
- hsa-miR-4486
- hsa-miR-4524a-5p
- hsa-miR-4524b-5p
- hsa-miR-4632-5p
- hsa-miR-4646-5p
- hsa-miR-4648
- hsa-miR-4649-5p
- hsa-miR-4654
- hsa-miR-4668-5p
- hsa-miR-4685-5p
- hsa-miR-4709-3p
- hsa-miR-4747-5p
- hsa-miR-4769-5p
- hsa-miR-4793-3p
- hsa-miR-497-5p
- hsa-miR-5003-5p
- hsa-miR-503-5p
- hsa-miR-510-3p
- hsa-miR-513b-5p
- hsa-miR-5196-5p
- hsa-miR-548aj-5p
- hsa-miR-548f-5p
- hsa-miR-548g-5p
- hsa-miR-548p
- hsa-miR-548x-5p
- hsa-miR-5696
- hsa-miR-576-3p
- hsa-miR-579-3p
- hsa-miR-6074
- hsa-miR-6077
- hsa-miR-6124
- hsa-miR-646
- hsa-miR-654-3p
- hsa-miR-661
- hsa-miR-664b-3p
- hsa-miR-6729-5p
- hsa-miR-6733-5p
- hsa-miR-6735-5p
- hsa-miR-6739-5p
- hsa-miR-6753-5p
- hsa-miR-6778-5p
- hsa-miR-6837-5p
- hsa-miR-6838-5p
- hsa-miR-6846-3p
- hsa-miR-6850-3p
- hsa-miR-6859-3p
- hsa-miR-6879-5p
- hsa-miR-7107-5p
- hsa-miR-7114-5p
- hsa-miR-767-5p
- hsa-miR-7703
- hsa-miR-7843-5p
- hsa-miR-939-3p
